RBBP5 (RB binding protein 5, histone lysine methyltransferase complex subunit) (part 4 of 7)
Homo sapiens, GTRD 20.06

Method: at least one ChIP-seq meta-cluster of the factor in the promoter, -1000 to +100 bp from the transcription start site

Bound genes, continued:
KMT2B, HACD3, CREBL2, CFAP276, ZNHIT3, TRIM10, FBXO33, THAP12, LINC00471, SLC4A8, NKX1-2, AC004875.1, HSPB6, CST3, CCDC186, TDG, AL354892.1, SSR4P1, ZNF747, RPRD1A, RNU6-169P, PRRC1, SMIM22, ZNF878, CCDC25,
KDM2A, ZNF232, AC009654.1, PARL, LNX1-AS2, ALX1, H1-9P, ENSG00000133961, GRAMD2B, H3P42, RDUR, NOTCH2NLA, TAX1BP3, ENSG00000260498, ARL16, ZNF84, GPRC5D-AS1, APH1A, STK16, ELAVL2, AC010336.1, ENSG00000253125, ABCB9, SH3BGR, EED,
CYP1A1, DNHD1, PAPPA2, ETNPPL, HPS3, ALDH16A1, ENSG00000258728, DNPEP-AS1, TAPT1, ZBBX, SHOC2, TIRAP-AS1, ENSG00000282278, FHL2, PFN1, UBE2E2-DT, TMEM71, VCL, AC116609.2, OTULINL, GMPS, LRRC75B, CIMIP5, TMEM120B, ANKRD13D,
PHRF1, AC008655.2, MBLAC1, INKA2, PIAS3, IRAK4, AC126696.1, FAM162A, TRMT13, FBXO38, AP002856.2, HSPA8, TMEM94, AC007686.3, EXOSC9, DIMT1, C12orf76, LDHB, SMG1P3, TIPIN, SLC33A1, AMOT, CNOT4, SDCCAG8, MRPS30-DT,
SCGB1A1, IRX3, KIF21A, PSMA3, NME6, GMEB2, PTGDS, ADPRH, EPS15L1, GALNT18-AS1, AL590133.1, RIC3-DT, ENSG00000273674, TRAPPC12, MB, KBTBD11-AS1, ENSG00000229970, AC015574.1, E2F7, PNKP, TEPSIN, HSDL1, ENSG00000231162, ENSG00000253874, UVSSA,
ENSG00000249898, SLC7A6OS, SFMBT1, OLFM3, ENSG00000260148, ERLIN2, IBA57-DT, ITGAV, RNA5SP492, FOS, ERC1, LOC100419928, GPR176-DT, TBC1D16, FOXP2, FEV, SLC35A3, SFTA2, LOC124909496, RNF19B, TIMM29, C4orf51, ENSG00000196741, SCARB1, GPR137,
FRA10AC1, DNMT3B, ZNF662, ENC1, ARPC4, RP9P, CFAP95, NABP2, ATP6V1G2, TYMS, ARFIP1, MINDY1, SORBS3, SIX2, CLK3, ENSG00000216519, NXPH1, APOL6, HIGD2A, SNAI3, CIZ1, GRSF1, POLR1C, CYCS, PAK2,
LRIG3-DT, SH3BP1, H1-3, KDM5C, TEC, AZIN2, PLAC9, PRICKLE2, ASB6, NYNRIN, CD164, RPL10A, IWS1, PRKAB1-AS1, AC092117.1, TSPAN33, ATRNL1, ABHD8, MAP3K11, TYMP, LYPLAL1, AKR1D1, ZMYM1, VPS13A-AS1, NFKBIB,
HYMAI, NDUFS5, ZNF71, LINC03021, AC139795.2, ENSG00000234636, PRDM5, RNVU1-34, ZNF850-DT, TDRP, ADAM33, TOP1, SEL1L, POLR3GL, ARL2, SAP30BP, ZC3H12A, PPIL1, RNPC3-DT, MCRIP1, LINC02914, TUT7, CHD9, YWHAQ, SCN5A,
HS1BP3, ZNF475, ATN1, AC026471.1, GFER, ADGRL3, COL22A1, DLX5, TOGARAM1, ENSG00000188223, LOC124900311, TRIM39, ENSG00000235083, AC048341.2, HS3ST3A1, NBPF1, ELF3, STOM, ENSG00000266904, CTBP1, SETD5, ZNF516, PPM1J, B4GAT1-DT, CEP57L1,
NR4A2, ENSG00000279881, SLC35D1, Metazoa_SRP, VSIG10, FALEC, EPB41L2, SPATA24, AP2S1, SNRNP25, UBB, MIR3651, SSU72-AS1, IL17D, CACNA1D, AC106028.5, RALB, TUBGCP2, PHTF2, CECR3, SCRT2, TM9SF4, PABPN1, CFAP95-DT, DOC2B,
ELAC2, AC011479.3, AC016526.4, SCMH1-DT, HES4, DUSP13B, PIN4, MNMIP1, LYSMD4, FLACC1, APBB3, TMEM42, EFHD2, RHOBTB3, RHOBTB2-AS1, YOD1, TTI1, RAVER1, PTPN9, ZNF91, IRAK1BP1, HAUS5, FRMD4B, ENSG00000272068, ELOB,
DRC5, NFXL1, EMC2, MANBAL, CIAPIN1, NEURL2, LINC01531, IFT46, OIP5-AS1, LOC107985433, TBL1XR1, ENSG00000225642, MESD, SPEN-AS1, SLC44A1, AC022007.1, KLHL31, SLC35F1, ZSWIM4, CENPQ, CMTM7, FOCAD-AS1, UNKL-AS1, MYBL1, DBNDD2,
LY6G5C, MTR, KCNN4, PTGES3L, UBXN4, OLFM2, NT5C2, C1orf198, KDM7A-DT, LATS2, ZNF558, SUGP1, PRSS22, CA14, NEK4P2, WFDC3, ENSG00000258114, NEUROG2-AS1, RNFT2, PRPF40A, DYNLT1, HYAL3, MT1E, DR1, MGST2,
AC008808.1, CS, ARRDC3-AS1, ARFGAP2, MICAL1, PDIA5, STRN4, ERLIN1, BIRC2, SLU7, PTPN23, VPS52, CYP4F3, PAK1IP1, AL590714.1, AFG3L1P, TNFRSF1A, SMARCD2, RAPGEF4, LINC02762, MRI1, ENSG00000224441, ACD, ENPP5, DUT-AS1,
SAP30, AC133919.1, RILPL1, HBZ, MPV17L, LOC102724849, WNT5B, GZF1, SPACA6, PLAGL2, CAMK2N1, SERPINH1, NDRG2, KCNQ5, RFX6, ENSG00000259413, CTSA, RNASEH1-DT, CHEK1, MAML2, IGFL3, ENSG00000216687, KANSL2, KIF3A, SNORD49A,
DBP, ENSG00000267800, TCERG1L, GTF3C2-AS2, ENSG00000258311, ACADS, ENSG00000225302, ZBTB35, TSR2, LINC01347, ADIPOR2, PAPSS2, IFI27L2, SH3RF2, KIF7, RGS5, RASA3, UCK2, LINC00941, MIR4307HG, CHCHD5, PSMD4, ZNF606, SEC23A, MN1,
AC119677.1, GPR17, CKMT2, SPRING1, AC008572.1, MGMT, AL158151.3, CHD8, ENSG00000255968, FRYL, AC027801.1, POLR3E, AL162412.1, ZNF778, ALKBH1, ATF3, CLEC16A, PANO1, BBS10, ZNF451, ENSG00000259687, TPI1, ENSG00000237947, FHIP1A, PPOX,
DPYSL2, RNASEK, SYT11, SERPINF1, HBE1, U47924.2, RAB11B, IKZF3, TRPM1, USF1, ANO9, TRAPPC6A, BKGD, RHBDL1, MDH1B, LOC284798, AC006026.3, LOC105369147, LOC105374796, MYL12B, ANKRD40, CRLF1, LOC124903629, ENSG00000267140, ENSG00000279613,
NXF1, C10orf67, ASS1, SULT1C4, ENSG00000283321, AC242426.3, SEC61A1, DAB2IP, DKK3, SLC19A3, DCTPP1, NRN1, USP38-DT, PIR, DAGLA, TCFL5, GABPB2, ACVR2B-AS1, GRPR, APOBEC3F, APC, CRYZL1, PDGFA-DT, FERMT2, IL6R,
CREB3L4, LOC107985532, MIR4322, ENSG00000258082, CYP2W1, ASIC1, ENSG00000273784, USP47, ENSG00000262633, POLE, ENSG00000267228, ENSG00000267022, RNU12, SLC39A10, ENSG00000266086, ZFP36, NPEPPS, HOMEZ, HS3ST4, P3H4, PML, IDH2, CSNK1A1, HAAO, RETREG3,
CFAP61, CTSB, SCO2, KCNJ4, AC100847.1, CYP2J2, DLL4, CD63, SLC9D1, FLII, ISCA1, GSTM1, IPO8, CCDC85C, LOC105377134, ELF4, CCNK, LAMA2, NPHP3-ACAD11, SEZ6L2, ENSG00000267395, ENSG00000277324, METTL6, SACK1G, SMIM29-AS1,
GJB6, ZNF414, TGOLN2, AL359081.1, ENSG00000272269, HOMER1, RAB34, PIK3IP1, EIF3I, GRIA1, GLS2, ATP5MC1, CHROMR, CP, MOCS1, DNAJB11, RPL41, ENSG00000213204, PLD5, BIRC5, SGK3, DNAAF3-AS1, ENSG00000223546, YES1, MBNL1,
TLK2, NINJ2-AS1, CFDP1, ENSG00000228323, ITGA2B, UNC93B1, ODC1, MEF2C-AS1, AC121761.2, EML4-AS1, HERPUD1, PRKACA, CHAC1, LINC02863, GLI4, PHLDA3, PCDH7, TMEM135, NLRP3, AC025165.5, ATRN, LSG1, TLDC2, STAM-DT, MISP3,
H2BC7, METTL15, ENSG00000282827, CCP110, LOC101929566, TSPAN1, CNN3, AC091564.5, BEND6, FKBP1B, SLC12A2, NCDN, MIA2-AS1, ZBTB7C, AC007493.2, SNTG2-AS1, AC074138.1, ENSG00000278045, TSHZ1, LIAS, MT-TL2, ENSG00000258776, AVPR1B, ALPL, MORN2,
LINC02236, CCDC39-AS1, BCL9, PKM, KMT5C, HAND2, TMEM35A, IFI44, TPD52, ENSG00000269035, HNRNPA3, MIR4690, NPEPPSP1, ATP6V0C, CCN2, LOC122526780, ZNF706, MTAP, RHBDD1, ZNRD2, DAGLB, FOXP4, GAL3ST4, BLTP3B, FECH,
ZACN, IGSF21, ENSG00000279865, C5AR2, SPRY4, CEP41, KDM4A, ADD1, ENSG00000279257, LOC105379699, SIPA1L1, TXNDC9, C21orf58, RNPC3, S1PR5, FKBP7, CDKL3, HSDL2, ZFAND2B, LOC105370921, DNAAF19, SEC61A2, AC044849.1, TMEM237, WNT10B,
ELP1, YPEL4, GRM8, PGGHG, ARHGEF4, NDUFAF7, ZFAT, ENSG00000281548, RFX5-AS1, RPLP1, CHID1, STX16, H3-3A, ENSG00000259867, PFN4, LRRC77P, GNPAT, LRRC75A, LHCGR, PSMB2, QRFP, ENSG00000180385, LINC01962, FBLN1, GTF2H2C,
NRSN2, RECQL, PPP4R1, NELFE, SLC26A11, SH3BP5, ENSG00000270604, PBLD, ENSG00000230521, TSC1, ACRBP, LCK, RNA5SP446, ZFP69, TICAM2, NRL, ABTB1, HEMK1, CDK11B, SMOC2, ENSG00000224321, MSL2, ABCD4, ST6GALNAC3, CARMIL3,
EDF1, PALM, WASL-DT, EWSR1, LINC02268, C4orf36, ENSG00000265690, RPL23P8, AC004381.1, SNORD104, JAKMIP2, TP53I13, OGFRL1, WEE2-AS1, ENSG00000226853, TOMM20, RNA5SP144, EFCAB7, RAB11FIP3, SPPL3, MTMR4, AC145285.6, ABCC5, CDKL1, FUZ,
ENSG00000264458, XCR1, G3BP2, RNA5SP211, CLEC1A, NELFCD, MIR5696, LOC105274304, ENSG00000231547, ENSG00000234658, CCER2, ZNF264, LRRC3, AC021491.1, PLEKHN1, IRF2BP1, FYB2, GCGR, LPGAT1, KRT19, PSMD14, ITFG2, PNMA2, TMEM268, MDFIC,
CNIH2, AC104564.2, ENSG00000233836, FIBIN, KIF9, LOC124900242, AC005261.2, NFIB, LINC01551, ERVFRD-1, AL451085.1, ARHGEF6, VANGL1, APOBEC3G, AXL, PALD1, RN7SL519P, KLHL6-AS1, RNF19A, TSC2, ARMH4, SNRPN, RYR2, ENSG00000254854, RACGAP1,
RRP7A, STK4-DT, NUP153, ACP2, SCG5, CSNK2B, CSF1, ATG2A, USHBP1, KRT5, ENSG00000260657, ENSG00000225511, AL118558.3, PURG, ENSG00000223508, BCAR3, AL049597.2, JADE3, PATJ, NAA60, WDR59, SATB2, EIF3L, CTSD, TNFSF10,
TMPPE, AC005537.1, EHD1, AP001107.5, ZNF574, LINC01126, LOC105370777, ENSG00000272853, NANS, SPTBN2, KLK2, RBM4, OGT, CAPZB, COL9A1, ENSG00000232098, ANKRD44, PRRG1, ST6GALNAC2, PPM1N, CASZ1, IL17RD, ING3, ZBTB41, AHI1,
ST8SIA6, ENSG00000259717, RTN2, CSF2RB, TRAF3IP2, ENSG00000241022, VWA5A, CAPRIN1, AL513320.1, NARS2, PITPNA, UNC80, MCM8, TUBA4B, BRD10, ENSG00000237301, GFOD1, SNORC, AL391097.1, SERINC4, IVD, ENSG00000279742, COQ10A, CCDC61, NHERF2,
NICOL1, TRBV7-9, RNF168, MPP1, LINC00607, AC018558.1, ENSG00000258569, AC080013.5, PSMG1, GNPNAT1, RNASEH2A, LOC124902108, ENSG00000279748, IZUMO2, ABCD3, ENSG00000279296, C16orf95-DT, VSIR, HSPB9, ARPC3, PTGR3, PNRC2, ENSG00000274114, AC106028.2, RABGAP1L-DT,
MRPS12, ZFYVE26, GPR137B, TSPAN9, XYLB, ENSG00000253483, AC009086.2, ENSG00000253111, MIR4757, FBH1, ENSG00000244879, JAZF1, STX10, RBFOX1, ENSG00000280303, UBE2E3, NIPBL, FST, RAD21-AS1, RNA5SP486, CPTP, UTP11, ENSG00000229766, PGBD3P1, RPS9,
ZNF217, VLDLR, EMC3, DDX52, CMC2, PHF10, RUVBL1, CAPN3, TMEM129, AP000757.2, ENSG00000130703, GTF2A1, CLDN6, RPAP3, KLF9, LOC105375448, ZNF646, LONRF3, HMGXB3, STIM2-AS1, MRPL42, PATL1-DT, ENSG00000262587, FPGT, SOD1,
OBSCN, VTA1, ENSG00000260678, ENSG00000264772, TMEM216, RNU6-889P, ENSG00000258674, ADAT1, ENSG00000257221, RGP1, RPS23, PRKAB1, TBCK, ZDHHC20, ENSG00000274086, ENSG00000259424, CMTR2, DBF4B, RASIP1, PTP4A1, ACADSB, ANK1, ENSG00000159216, GCC2, AC069209.1,
C1orf87, GPR135, USP30, PPP3CA, ZNF837, ENSG00000256950, CDKN1B, URM1, ATP8A1, UFSP1, IRS2, AC147067.1, ENSG00000275198, SSPN, RANBP6, SEC14L1, ENSG00000182621, KDM1A, STARD4, TSPAN4, ENSG00000237206, TTTY14, MCPH1, AC073314.1, WWC2,
ZNF503-AS1, MPDU1-AS1, RNF115, ASIC4, KLHL24, LINC01271, SVEP1, OSBPL3, ENSG00000235084, HLA-DOA, CABLES1, LINC01036, IDH3B, NCOR1, AC134772.1, TRBV3-1, RPL24, TTC6, AC009163.7, ENSG00000250325, NPAS3, TRMT112, PRPSAP2, ZNG1B, KCNJ5-AS1,
MYOZ3, NIBAN2, ECRG4, RASD1, ENSG00000253720, ENSG00000261575, OCIAD1, BABAM1, ELAVL4, SLC7A8, GAS2, AP2M1, RNASEK-C17orf49, LAMTOR5-AS1, ENSG00000237945, RPS19, LZTFL1, PSME4, FANCD2, EXOSC1, CALB2, SOD2, IGDCC3, TTLL6, ZNF385C,
AC078929.1, PELI2, MIR4482, FZD9, ARHGAP40, KC6, DRC3, STARD10, RPL14P6, BRI3, PPP2R5B, RIC3, HIKESHI, AQR, ENSG00000282995, ZNF559-ZNF177, PLD1, ADGRA3P1, RN7SL253P, ENSG00000231856, SLC39A9, OGFOD2, KLF13, LINC01833, CIMAP3,
ENSG00000245694, ENSG00000231160, GUCY1A1, UBTF, FADS3, EEF2K, RAB3A, FBXL6, CABP1-DT, PBX3, MND1, ZSCAN9, METTL2B, TJAP1, GULP1, AC021549.1, ENSG00000179082, PHLDA2, HTR3A, NUDT17, JAKMIP1-DT, KIAA0319, RFT1, SH3GL1, HNRNPH3,
HEATR4, MKX, MSH5, ENSG00000272381, MGRN1, LINC01116, MATR3, PXDNL, MTPN, ENSG00000260469, TRBC1, TSPAN7, ATP6V1A, ZNF81, PDGFB, CLPS, ENSG00000267629, NOX5, ENSG00000248925, PTDSS1, ZRANB2, ENTPD1-AS1, AC242988.1, LRMDA, ZNF740,
NTNG1, TBC1D17, MTRES1, ARL4C, PRM3, LINC02610, STON1, PREP, SUN2, STK17B, TELO2, RGMA, RAB3B, LOC101927609, SMAP2, MB21D2, IFTAP, TMEM39B, NTSR1, TTF1, PPP3R1, NSUN4, SCN4B, RBL1, GLDC,
C19orf33, RFX3, ACTN1-DT, ETNK2, SNHG8, ENSG00000260103, ENSG00000229291, TNRC18, MMRN2, FABP3, RBAK, PDE6D, PARGP1, AC105105.3, ALDH1B1, MINPP1, CLU, AC107072.1, MR1, MAPKAP1, LRRTM3, ENSG00000278292, CARF, MYBL2, ANKRD35,
HEYL, LINC01436, KIAA1958, DDX59, LRRN2, AL354707.1, MIR1225, ZNF236, CYTH3, ESRRB, SRRM1, LOC400622, HABP4, RRM2B, PDLIM1, ZSCAN16-AS1, ENSG00000224040, VPS37C, SLFNL1, DDX55, TANC1, ENSG00000279198, CASC23, MIR34C, PLBD1,
ZNF93, TRMT2A, COX16, PSMD1, CHEK2, ENSG00000254080, SAMD13, PACSIN2, AC090409.1, ARL8B, TMEM80, HLTF-AS1, KLHDC8A, ENSG00000267335, EPB41L4A, AL449266.1, LARP4B-DT, LINC01750, FBXO16, DUSP18, NUDT21, CYP1B1-AS1, TES, PEMT, ALKBH7,
SLC30A5, GTF2F1, Z98884.1, ABCE1, RNU2-2, NAA10, IQGAP1, DCAF15, FAM149B1, AC011005.4, SUCLG2, COLEC12, SYAP1, TNNI3, TINF2, PCGF1, CACNG2, LNCTAM34A, HERC3, LGR6, POFUT2, PSMD9, SLC35F5, LOC115308161, KCNN1,
FNTA, TPRN, LINC00869, ENSG00000263963, SOSTDC1, VXN, IL15RA, GBP4, BOD1, TMEM167B-DT, GFM2, SEMA3F, SPART, FRG1-DT, AC087257.1, INTS14, ENSG00000272647, AC113189.1, AC026786.2, AC092143.2, ZFYVE27, ACAT2, CSGALNACT2, SRSF8, SLIRP,
F7, ENSG00000235354, EIF1AD, LGMN, ENSG00000280187, AL034548.1, ARHGAP1, C3AR1, ARHGAP44, ASTE1, MYO3B, NCAPD2, DCAF1, KLF8, AL136376.1, CCDC180, AL162497.1, HSPD1P7, KLF3, ENSG00000280229, GPR27, KRI1, FNBP1L, ZNF79, CHMP6,
ADIPOR1, FAM86JP, PEX16, HS6ST3, H2BC9, AL160291.1, TMBIM1, TMEM50A, MYLIP, DEXI, PRIMPOL, ENSG00000235013, CD226, FBXL20, PAX8-AS1, UEVLD, SEMA3B, AL359711.2, SLC30A7, CTNNBL1, YDJC, AC108868.2, ILKAP, AC090957.1, LINC03146,
ST13, MAPK14, SS18, IL21R, LINC01686, MRPL49, SNAPC3, STX8, COX6A1, SKAP2, RNU6-993P, BMPR2, NPW, ENSG00000223749, PAK5, MAD1L1, AC118755.2, KXD1, KAZALD1-DT, AC243547.2, GON7, ENSG00000277460, RUBCN, CAPN1-AS1, RASA4,
ZNF304, ENSG00000269181, ENSG00000270578, ZNF775, TERC, TMEM87B, SDK1, CALM3, ANKRD13B, MIR203A, TCERG1, EID1, DTYMK, C1orf50, FAM135A-AS1, CD200, ENSG00000258125, FDXACB1, SUPT5H, SNRPD2, CADM4, TTC14-DT, PRSS36, PLIN3, STARD7,
OSCAR, SNX30, EFR3B, PLPPR1, DEDD2, ZNF697, FLNB-AS1, RBM11, ZFAND1, HERC1, CSTF3, SH3YL1, ENSG00000226659, HOOK3, EPB42, IQUB, KLHL25, ENSG00000230201, LMBRD1, ZNF791, ENSG00000196114, PECAM1, COPS3, FOXB1, TESK2,
NUB1, ZNF66, SYNGR3, DOK4, VEGFC, MEIS1, ENSG00000260537, CCDC190, NGLY1, TRIM24, PARP2, CRABP2, CLDN23, RREB1, AMIGO2, RIPOR2, TRPT1, AC245052.1, ENSG00000270830, ENSG00000213160, ENSG00000267599, WDR70, MIR5093, COPS5P2, GATA3,
VPS13B-DT, IGLV1-36, ABHD2, AIMP1, ENSG00000226355, ENSG00000231978, NATD1, CHM, ATP2A2, MMADHC, AMN1, RNA5SP493, PTRH1, CDR2L, NLRP1, SST, CENPBD1P, CTF1, AP4S1, FER1L5, DMAP1, IGLV4-3, FBN1, DLG1-AS1, LINC00485,
MED17, ENSG00000188365, DDX21, SLC4A2, ZNF471, POLH, SESN2, CTPS1, NAF1, ANO7, SDHB, ABCC13, BMP1, FZD7, ENSG00000251131, GSTA5, ENSG00000275468, AK1, EDNRB, ENSG00000244479, ZMPSTE24, ENSG00000279368, AHCTF1, RPPH1, RNA5SP458,
SBSPON, PEX19, C5orf24, NGDN, CDHR3, CST9, PPIG, AP001099.1, DOCK4, PUM1, CTSV, SND1-IT1, MRPS31, CNIH3-AS2, ENSG00000236355, TSEN2, PPP2R3C, SCUBE3, MID2, CCR7, ENSG00000254791, IFT172, GRB2, NELL2, NXPH3,
ENSG00000274310, RAD54B, GPN3, ENSG00000243491, STX16-NPEPL1, ENSG00000255139, RASSF1-AS1, FBXO46, OTUD5, ECH1, POLR3K, CD74, RBM42, PPP4R4, PPP4R3B-DT, ENSG00000215124, MIR124-2HG, ENSG00000263551, GFY, ADCK5, MSH2-OT1, DDB1, CNNM4, SGK2, NAA80,
IKZF5, RPL6, SLX4, BRD1, ZNF429, GARIN5A, LOC105369885, HNRNPUL2-BSCL2, STARD5, ARMCX1, TINAGL1, COL11A1, UBE2Q2, AC026803.2, ZNF260, ENSG00000279283, ASTN2, GSTA4, TASP1, MST1R, ATOH8, ENSG00000277830, ENSG00000230626, EHBP1, PFKFB4,
AC108448.1, FRZB, NBPF15, GGNBP2, CLPP, GALR1, HSPA5, LOC105371734, TSR1, KCNAB1, ZNF584, LOC101927608, ZNF143-AS1, MACROH2A1, AC015912.3, ZKSCAN3, MAP3K4, UBOX5, ENSG00000271414, STIMATE-MUSTN1, GTF2E2, LINC01829, EPM2A, TWF2, AL139120.1,
CBLN1, SRPRB, AL008718.2, LOC105372710, MIR4519, PCGF6, DYNLT5, SRM, RIN1, CYP46A1, UCHL1-DT, RBCK1, FCRLB, MSRA, ENSG00000269107, ENSG00000233975, INO80B-WBP1, FBXL4, RNU6-1149P, ENSG00000111850, OSBPL5, LINC00667, ENSG00000236894, LAMA5, PLCXD1,
NSUN2, AC078883.2, AKAP3, MATN1-AS1, MT-ND4, MIR1284, FBN3, SKAP1-AS2, ZUP1, TGFB1, POLR3C, ACTN1, RMDN3, CHMP1B, ZNF490, TNPO3, THAP10, PPIB, TEX2, MIR6089, AC108488.1, RPGRIP1, HAUS1, RECQL4, EPHA5,
ENSG00000234678, SELENBP1, CDC26, PRR4, PRR5L, KRT10-AS1, ANKMY2, DDI2, URB2, FAM91A1, BCR, FGFR3, SGMS1, CCDC126, ZNF644, MUC15, RDXP1, RPS2P46, ENSG00000258380, PPP2R5C, KCNS1, UTP15, AC064801.1, MID1, TALDO1,
CHD4, ENSG00000248993, HYKK, CEP20, CNOT3, TM2D1, HAMP, ABCC4, MARCHF1, LOC780529, SNAP25, CDCA3, RNU6-173P, NAB1, PRRC2A, PIEZO2, ENSG00000253603, EIF4EBP3, PHKG2, SLC2A2, NUTF2, BLOC1S1, UBE2V2, SEL1L2, ENSG00000238251,
SEMA4B, CORO1B, SNRPD1, CEP55, STK3, ARSI, EIF4G3, CEP128, ZNF695, AC008443.3, JSRP1, TDRD10, LINC01990, ATAD3B, TPX2, ATXN1, LOC389199, GLB1L2, PDHA1, GABRA5, DRC9, RCE1, NEK5, ABR, LOC100128079,
SRP19, KCNMA1, ZNF534, ENSG00000271071, MIR301B, ZBTB49, ATP6AP1-DT, ACAP3, GLI2, GLIPR1, TMEM106B, MAGED2, ENSG00000254973, ZNF446, B3GLCT, CACNA1G, DEPDC5, PLEKHG3, TTC19, STMN1, ENSG00000258446, SKA2, CRACD, ENSG00000266441, ST3GAL3,
SSH1, FAM124B, AC093503.1, KYAT3, CXCL16, IRX5, CABCOCO1, CSGALNACT1, MAD2L1BP, DSCAML1, GPR158-AS1, GRP, VCAN, MIR5188, RPL7AP78, JAK1, ME1, S1PR3, ENSG00000253618, MRPL30, AMER3, TMEM26, DUOXA1, NAA38, RPF2,
ANG, AC243960.1, AGBL5-AS1, RPL35, MDH2, TSLIG2, DIRAS2, LANCL2, AC246785.3, SRXN1, MAST4, ENSG00000254635, SNU13, C12orf75, PRSS16, DHH-AS1, SERINC3, SLC16A9, ZNF25, PRRC2C, TMOD1, FNBP4, ZNF433, MS4A4E, ZNF787,
MIR3926-2, DRD4, TMED9, ENSG00000279791, PLPP4, THAP9-AS1, LINC00877, ENSG00000280340, RFWD3, ENSG00000188002, SUMO3, SNORA21, SLC11A2, MIR744, RC3H1, IGLV3-21, RSRP1, LOC100288637, ANKRD13C, RHOBTB1, MIR4537, SEC61G-DT, NUDT2, ENSG00000280893, CCNJL,
AC011455.1, PLXNA2, AC000035.1, KCNF1, ADGRG3, S100Z, CCNF, CD22, STMN2, MRPL47, DLX4, ENSG00000261002, NECAP1, EXOSC4, CLINT1, HSF4, AC023790.2, IL13RA1, ALYREF, ENSG00000268750, ZNF592, ENSG00000246982, EML3, HEXIM1, AL023806.1,
PNMA1, TSC22D3, ENSG00000249738, ANGPTL4, RGS2, CKLF-CMTM1, CDH8, AL357314.1, GAMT, ENSG00000241859, PIN1, AC114956.1, CTCFL, FAM78B, ENSG00000278077, OBSCN-AS1, LOC105375523, ENSG00000259943, ADAMTS15, HOXB-AS4, PPAT, PTP4A3, ZNF407-AS1, NTM, ATP6V0E2-AS1,
LYPD6, GSTM2, IL12A, RFXAP, LINC02609, PGPEP1, SNX29P2, GPX7, MYPOP, ENSG00000279845, AKR1C3, ENSG00000272721, IGLV1-40, FN1, HMGA2, ZNF768, SMIM20, PPP1R13B-DT, AC135048.3, CYP4F12, RIPK1, ACTN3, CXCL5, AP000769.2, COQ7-DT,
JUP, PURA, CZIB-DT, DTWD2, EFHD1, PPDPF, PRKD3, KCTD21-AS1, CACNB3, RNU1-155P, BEX4, ATF7IP, KGD4, LMBR1, TMEM191A, C1QTNF1, PPTC7, ENSG00000240063, NAPRT, ENSG00000197912, SRARP, FAM50B, CLEC4D, SNORA16B, ENSG00000253477,
FIGNL2-DT, LRRC37B, PLXNC1-AS1, ANO8, LAPTM4B, LYST, GPR35, HYAL2, WDR44, ENSG00000231154, PLA2G4E-AS1, COPS6, CA10, MRPS2, TMX2-CTNND1, GHRL, PTER, AC018653.3, SLC9A7, KCNK10, TM4SF19-AS1, ENSG00000169093, LOC124904411, ENSG00000283529, ENSG00000258376,
DNAJB9, LMNB1-DT, CYP4V2, KCNMB4, GPATCH3, SNORD101, ENSG00000275645, ENSG00000267422, KCTD8, HDIP1, NTN4, KCNN2, MIR4659B, FADS1, ARSD, MYH9, RNF169, DHRS4L2, OAT, SLC12A5-AS1, TCEA1, SLFN13, PIGX, SERINC2, FZD2,
PDPR, TRAV8-2, ISM2, FHL1, DUSP7, ST6GAL2, ZNF180, GLB1, LAMTOR2, MGA, FKBP11, RBM39, RHOB, LTAP1, ENSG00000273217, GNB4, RELA, RPL32P23, LINC01364, SRSF11, CDHR2, TTC13, SFR1, YWHAE, NDUFA2,
ENSG00000279068, TLN1, ENSG00000259467, PPL, TMEM65, KBTBD2, RSBN1L, CDH1, ZNF461, ZNF865, SH3BGRL, HEXD, RBFOX2, NUTM2A-AS1, CHKA, FAM241B, DNAJC3-DT, DOK6, GADD45G, ENSG00000248668, ENSG00000268614, MRPS6, PPIC, TBPL2, PFKFB3-AS1,
ZNF568, ENSG00000227543, DBNDD1, KALRN, HSH2D, CENPF, JAGN1, SPRYD7, XKR6, ARID3B, NVL, ERAP2, VEZF1, NGEF, PRMT2IP, PLXNA4, ABL2, REEP1, ALDH18A1, WNK3, KRIT1, BCDIN3D, TRAPPC8, MIR3159, AL110292.1,
CMTM6, TAF3, MICU3, PIF1, FAM171A2, CCNA2, AL390860.1, AC010198.1, RNU6-1251P, SNORA57, TMEM109, LOC107987282, HSPE1P26, DAW1, USP42, ENSG00000205794, KLHL7, LOC730098, MSH5-SAPCD1, SMDT1, ABCB7, GFI1B, ENO4, C11orf71, ATF7IP2,
EXPH5, ENSG00000256073, RELT, RNU6-1160P, HCRTR1, OLA1, BUB1B, NCKAP1, AC022113.1, ABCB6, PCNX4, ENSG00000231764, SFTA3, RPS21P6, DHRS1, SENP5, SPOPL, P2RY1, DCC, PSPC1, ZNF816-ZNF321P, ENSG00000260650, PON2, FAM234B, ENSG00000267340,
PARAIL, RPL26L1-AS1, MBLAC2, ENSG00000236437, BTN3A1, ADNP-AS1, SNORD45C, PRKRIP1, LRCH4, ENSG00000227492, TOPBP1, TP53I11, PTPRK, AQP4-AS1, MIR760, RNF103, ITPRID2, DEPDC1, SAXO2, ANKRA2, SREK1IP1, GREB1L, CDK10, ENSG00000004866, MATN2,
ANGEL2, ENSG00000227799, ACTR1A, ATG10, LDHC, ENSG00000271307, IQCH, C1GALT1, OAZ3, LRRTM1, PFDN6, PAX2, SLC25A51, IPO5, ENSG00000260714, GTPBP4, FOXJ3, PSME3IP1, CENPK, ANO2, CIAO1, ZBTB34, AC064807.3, PEX26, SNTG2,
ENSG00000254045, PHGDH, CCN3, COL13A1, MAP2K6, MROH6, MPST, SPSB1, LOC101928335, GYS1, ZNF622, PLCXD3, CWC15, SCAMP4, AL590787.1, DNTTIP2, UPF3B, ULK3, POLR2K, NEK4, MASTL, GLRX, ZNF546, RPUSD1, SIRT6,
DGUOK, KAT2B, CCDC14, PELI1, NELFA, DONSON, ERICH1, PLEKHO1, GTF2F2, CORO1C, SMG6, IFT38, FGF10-AS1, RTP4, SCAND1, LINC01629, AC116351.2, ST6GALNAC1, AKAP17A, ZNF517, ENSG00000259784, CDC42EP4, OLFML2B, TMEM92, DGKZ,
CASP6, ZNF790-AS1, PARVG, CRTC1, ATP1A1, ISG15, CSTF3-DT, TARDBP, CPQ, ENSG00000231366, MIR124-2, ELOF1, ATP1B3, TMEM238, ASAP1, ANAPC15, PKIB, OTUD1, OSGIN2, SQSTM1, SPOUT1, NKTR, STARD3, ENSG00000271335, PCMTD1,
ETV2, KLHL3, OPCML, GNAI1, ENSG00000273724, CFAP20, RLIM, RANGAP1, ENSG00000214826, ATRAID, LRRC37A17P, MIR4521, SLC36A4, ENSG00000274322, ANKRD55, SNHG21, ZNF367, RPL12, RRP8, PHF23, RNASE4, KCNH3, AC068389.2, LINC02453, HTR4,
DPP9-AS1, AP001062.1, PDXP, M1AP, ETV1, PRIM1, GLT8D2, SELENOT, NECTIN2, KDSR, ARID4B, RTKN, ENSG00000257319, EXOSC3, LOC105372969, TMC7, ASB16-AS1, RECK, ZNF223, VAMP3, OSBPL11, ENSG00000271991, CDON, DEAF1, ENSG00000235280,
CCDC163, SRSF7, ADGRV1, EZR, NELL1, ENSG00000250692, ASPHD1, CFAP54, RNF112, PIP4P2, AHCYL2, FIGN, DNAJC2, TPTEP1, DDX6, ENSG00000237004, USP8, ZRANB3, ACOT8, GNAI3, NOP56, PRR16, CFAP44, ACSL3, IL12RB2,
CCDC88C-DT, ACTG1P25, CAMK1, PPP2CB, LOC101928782, SERHL, ENSG00000273998, ENSG00000248235, GFRA2, NDUFB8, CREBZF, TMEFF2, LINC01607, HHEX, AL450344.3, TM4SF19, ENSG00000261471, SKP2, IBTK, EIF4ENIF1, EPS15-AS1, SMAD6, NUP42, ARSJ, N4BP3,
IFNAR2, AC021188.1, H4C11, PRTG, CRYBG3, PMP22, DDIT3, GTF3C5, ZCCHC17, DUSP11, RITA1, LINC02546, RPS6KA5, C3orf52, NHLRC2, TCEAL1, ENSG00000267750, AL592295.4, GAP43, CCNG2, ATP5PD, MRPL12, ENSG00000261614, HSPG2, CALML4,
BIVM, MIR103B2, CC2D2B, SNTB2, ATPSCKMT, ENSG00000214900, PIEZO1, TOMM34, INPPL1, COPB1, SDF4, ACY3, SLC6A3, OGDHL, ZNF251, CDC20-DT, ENSG00000273628, MCF2L2P1, ENSG00000230658, AC079305.3, ENSG00000274702, EPAS1, UGP2, SUPT3H, NMRK1,
RPL30, LYL1, ABHD15, CHN2, KBTBD11, WDR53, ENSG00000274569, RPS16P3, CCNO-DT, ATAD1, SULT4A1, ATP8B5P, KLC1, HDAC1, ENSG00000271343, KMT2A, GRIP1, TRUB1, TXNL4B, SBF2, UBR1, CGNL1, KLHL21, STAT6, AC004895.1,
FAM76A, TGFB3, ERCC6L2-AS1, MRPS24, APIP, CELA2A, ARPIN-AP3S2, ENSG00000223797, GLUD1P3, SF3A3, DCP1B, MTOR, TMEM107, RAP2A, EMILIN2, KLF11, MIR3678, DTX3L, HEBP1, TRPC5, RUSC1, SEC11A, FASN, MUC6, TIMM9,
ENSG00000226683, ST20-MTHFS, ADAT3, HACL1, TTC8, PPP3CB-AS1, C1RL, CASKIN2, CC2D1A, ATG101, ENSG00000282527, ZNF718, DYNLT2, ENSG00000214796, AGRN, ATF7-NPFF, ENSG00000228393, ENSG00000272145, AC005625.1, SUSD1, LINC02193, EPN3, ENSG00000257839, ENSG00000270330, ITPR1,
TSLIG3C, UBALD1, ARMC8, UPK3A, ZNF808, FAM234A, CCDC160, RBM15-AS1, TTC39B, CXorf58, DGKA, ENPP2, LINC01162, RASSF4, ENSG00000179277, FGR, TSSK6, DDX23, AP000944.1, SYNJ2BP, DHX37, EIF3D, TTLL11, CALR, ZNF665,
PCID2, LHFPL1, FCHO2, RAB8A, MGAT4B, RABGGTB, BTG1, ENSG00000269388, MIR1302-3, CNOT8, GRINA, C17orf114, AL592431.2, SPATA7, ENSG00000257129, APMAP, MIIP, ENSG00000260992, EEFSEC, LRRC52, KDELR1, BST2, LOC124908064, COG8, SLC15A1,
POLR2J, RCAN2-DT, KYAT1, KRTAP5-5, PDGFD, JARID2-AS1, DIS3L, THBS1, KRT10, SNORA26, RAMP1, LOC101926907, ZCCHC7, AC009063.1, FGF18, ZNF512B, NDUFB6, PEBP4, ZNF17, ZNF248, HCCS, ARL4D, IRF1, KCNQ3, FLT4,
PARP12, BRD7, UBE2A, RAP1GAP, SLC9A3-OT1, GDI1, TIGD5, ZBTB11-AS1, TRAPPC2, RBM17, YARS1, SMAD7, CPLX1, NFS1, NARF, PHF13, ZNF395, IGF2BP3, GCFC2, HNRNPU, HEY1, RNA5S11, SNX6, AC239799.1, AC096992.2,
SCMH1, SLC35F4, MALSU1, ENSG00000273184, SORT1, ZMYND15, DDX3X, HDHD5, MIR4505, DPYSL5, PPM1M, LINC02282, KMT2C, AP001596.1, BICRA, ENSG00000277867, ENSG00000229358, ANXA9, ZNF174, DHX32, GNAI2, CDC37L1-DT, ENSG00000259786, ENSG00000270234, INF2,
OTOG, AC016738.1, CCDC18, VWA1, RNA5SP324, FLT1, LOC124900275, SSH2, ENSG00000233098, PWP1, HLCS, PLCZ1, COA8, ENSG00000227195, CRELD1, RFESD, PIGK, PDZD7, MED31, RAB3GAP2, ENSG00000253590, PWWP2B, MRGBP, AHRR, YJU2,
SFRP2, PNPLA5, ENSG00000277112, GXYLT2, GSN, PLEKHG4B, ZEB1-AS1, ENSG00000258633, PEAK1, IGFLR1, ENSG00000172974, MIR3178, ENSG00000225138, TTC23L-AS1, GREM1, TCEANC, SUGT1P1, AL080276.2, ARRB1, PTPRN, AC133919.2, EFNB2, ENSG00000214347, LILRA2, AC100810.3,
MINDY3, IGF1, ENSG00000250938, CNN2, ZNF205, RNVU1-2A, SPIRE1, ANKRD13A, TRAM2, WARS2, AL445288.1, AVEN, ENSG00000261832, AC012307.1, SLAIN1, ALG1, ZNF551, ZNF460, AJ003147.1, ACTR3-AS1, MRPS17, XYLT1, LINC00862, PAPOLA, RC3H2,
NT5E, CD2AP, ENSG00000279174, PSMB10, ENSG00000267314, CFAP251, NETO1, KNOP1, ENSG00000268804, TNFRSF10A, LINC00689, STK35, HMCN1, ZNF519, UCK1, RAPGEF2, AC004160.1, ENSG00000273269, DCUN1D4, TRAF2, SSBP4, SRSF4, LOC105369736, STPG1, ENSG00000181135,
RAB32, LACTB2, FGGY, MAGI2, LOC101929609, PSIP1, VILL, DNAL1, LRRC4B, UPB1, AP000692.2, CWC22, SUGT1, PANK3, PPP2R3A, LOC105372165, WARS2-AS1, ENSG00000226819, TMEM18, ENSG00000274922, CATSPERE, PRCP, ATP5F1B, LOC105374042, AC099811.5,
ZBED3-AS1, NACA4P, SNHG29, ENSG00000272752, MUS81, CCDC97, ENSG00000253172, PTPN4, ZNF124, SLC6A6, ENSG00000279775, AC005920.1, PARP8, RRM1, HS3ST3B1, LINC00937, PAX6, ZMYM5, HSD17B12, ENSG00000267751, STK33, GAS1RR, AC096920.1, ENSG00000239911, TPK1,
ENSG00000260156, ARHGAP5, DMGDH, ENSG00000197536, MRPL45, RPL23AP65, NALF1, AL451074.5, RPS5P4, PKD1L2, ZNF160, DNAI3, GIT2, SNORD89, TRMT10C, SPTSSB, NDUFA1, ENSG00000226964, PPP3CC, WDR20, ZNF579, LLGL1, SNHG12, EPRS1, CFAP418-AS1,
MTNR1A, S100A16, CCT6A, P4HA3-AS1, ENSG00000226912, NRSN2-AS1, CCDC8, DVL1, SLC27A3, AL365181.4, NENF, SRF, KARS1, TMEM160, KLC3, AC136475.5, RNF26, RFPL2, AL360175.1, NLE1, SNORD2, ENSG00000245322, SNRNP40, ENSG00000245910, EVA1C,
NPC1, NANP, TLE5, WASF2, ENSG00000272734, ZNF830, TAL1, ZNF69, AC137630.3, CHMP1A, MIR609, AMBRA1, PDF, ENSG00000236514, TENT2, TNIP3, IFT122, S100A13, CFAP57, MCAT, BTBD6, TSNAX, MED14, PGP, CLNS1A,
CDC25B, TLR5, SAC3D1, ZNF778-DT, LENG9, PRKD2, TTC16, HOXA6, SRSF6, ZNF474, PIGV, UFD1, AC026691.1, ENSG00000232063, FAM81B, ZNF593, SLC16A1, IFI27, TEX14, AQP7, PRPSAP1, ADAMTS2, ATG5, RFX8, SSTR3
